GO term: sodium:proton antiporter activity
Species: Arabidopsis thaliana
Database: Gene Ontology annotations
Description: Enables the transfer of a solute or solutes from one side of a membrane to the other according to the reaction: Na+(out) + H+(in) = Na+(in) + H+(out).
Identifier: GO:0015385
Synonyms: sodium/hydrogen antiporter activity; sodium:hydrogen antiporter activity; sodium:hydrogen exchange activity; sodium:hydrogen exchanger
Parent terms: is a sodium ion transmembrane transporter activity; is a metal cation:proton antiporter activity
Aspect: molecular function
Evidence codes: IBA biological aspect of ancestor; IDA direct assay; IEA electronic annotation; TAS traceable author statement

Genes annotated directly (3):
- NHX1 (Na+/H+ exchanger 1): enables, TAS PMID:11500563; IDA PMID:11707435; IEA; IBA
- NHX2 (sodium hydrogen exchanger 2): enables, IDA PMID:22438021; IEA; IBA
- NHX3 (Na+/H+ (sodium hydrogen) exchanger 3): enables, IDA PMID:20573049; IEA; IBA

Genes annotated directly: enables, IEA; IBA (5):
NHX4 NHX5 NHX6 NHX8 SOS1
